Organism: Homo sapiens
Source: GenCC gene-disease validity submissions

Genes (1):
- CDC6 (cell division cycle 6): limited (autosomal recessive, Ambry Genetics); limited (autosomal recessive, ClinGen) PMID:11477602 PMID:21358632; limited (unknown, Labcorp Genetics (formerly Invitae)) PMID:10436018 PMID:11477602; definitive (autosomal recessive, G2P) PMID:11477602

Disease: Meier-Gorlin syndrome 5
Identifier: MONDO:0013432
